# positive regulation of hydrolase activity (GO:0051345)

Organism: Drosophila melanogaster
Source: FlyEnrichr library GO Biological Process 2018
Set type: genes annotated to a Gene Ontology biological process

Genes (42):
- spel1 (spellchecker1)
- GAPcenA (GTPase activating protein and centrosome-associated)
- Orc6 (Origin recognition complex subunit 6)
- Sec13 (Secretory 13)
- Als2 (Amyotrophic lateral sclerosis 2)
- RanGAP (Ran GTPase activating protein)
- Rlip (Ral interacting protein)
- conu (conundrum)
- RhoGAP15B (Rho GTPase activating protein at 15B)
- CtsL2 (Cathepsin L2)
- mtSSB (mitochondrial single stranded DNA-binding protein)
- Rab3GAP1 (RAB3 GTPase activating protein subunit 1)
- 7B2 (7B2)
- Tsc1 (Tsc1)
- RhoGAP93B (Rho GTPase activating protein at 93B)
- Rich (RIC1 homolog)
- CtsK2 (Cathepsin K2)
- Mon1 (Monensin sensitivity 1)
- CG12241 (uncharacterized protein)
- RtGEF (Rho-type guanine nucleotide exchange factor)
- CtsL1 (Cathepsin L1)
- Tbcd (Tubulin-binding cofactor D)
- C3G (C3G guanyl-nucleotide exchange factor)
- CenG1A (Centaurin gamma 1A)
- vap (vacuolar peduncle)
- RhoGAP16F (Rho GTPase activating protein at 16F)
- CG1116 (uncharacterized protein)
- Ccz1 (Caffeine, calcium, zinc sensitivity 1)
- Msh6 (Msh6)
- RhoGAP92B (Rho GTPase activating protein at 92B)
- CtsK1 (Cathepsin K1)
- gig (gigas)
- Torsin (torsin)
- Dhit (Double hit)
- Sec23 (Secretory 23)
- PDZ-GEF (PDZ domain-containing guanine nucleotide exchange factor)
- strat (stratum)
- vimar (visceral mesodermal armadillo-repeats)
- RhoGAP102A (Rho GTPase activating protein at 102A)
- pbl (pebble)
- RhoGAP5A (Rho GTPase activating protein at 5A)
- RhoGAP18B (Rho GTPase activating protein at 18B)
